Organism: Homo sapiens
Source: MSigDB 2026.2.Hs, Human Phenotype Ontology

Members (19):
- BRAT1 (BRCA1 associated ATM activator 1)
- COQ8A (coenzyme Q8A)
- DNM1L (dynamin 1L)
- GABRA1 (gamma-aminobutyric acid type A receptor subunit alpha1)
- GABRG2 (gamma-aminobutyric acid type A receptor subunit gamma2)
- MAST3 (microtubule associated serine/threonine kinase 3)
- MRM2 (mitochondrial rRNA methyltransferase 2)
- PCDH19 (protocadherin 19)
- PDE2A (phosphodiesterase 2A)
- PDSS2 (decaprenyl diphosphate synthase subunit 2)
- POLG (DNA polymerase gamma, catalytic subunit)
- RNU6ATAC (RNA, U6atac small nuclear)
- SCN1A (sodium voltage-gated channel alpha subunit 1)
- SCN1B (sodium voltage-gated channel beta subunit 1)
- SCN2A (sodium voltage-gated channel alpha subunit 2)
- SCN9A (sodium voltage-gated channel alpha subunit 9)
- SLC38A3 (solute carrier family 38 member 3)
- TEFM (transcription elongation factor, mitochondrial)
- TWNK (twinkle mtDNA helicase)

Gene set: HP_FOCAL_MOTOR_STATUS_EPILEPTICUS
Focal motor status epilepticus. Status epilepticus with focal motor signs originating within networks limited to one hemisphere. Involves musculature in any form. The motor event could consist of an increase (positive) or decrease (negative) in muscle contraction to produce a movement. [https://orcid.org/0000-0002-1735-8178, PMID:26336950]
Exact source: HP:0032663
